Organism: Homo sapiens
Source: DGIdb

Targets (29):
- AOX1 (aldehyde oxidase 1): PharmGKB
- CFLAR (CASP8 and FADD like apoptosis regulator): PharmGKB
- CYCSP5 (CYCS pseudogene 5): PharmGKB
- CYP1A2 (cytochrome P450 family 1 subfamily A member 2): DTC
- CYP2C19 (cytochrome P450 family 2 subfamily C member 19): DTC
- CYP2C9 (cytochrome P450 family 2 subfamily C member 9): DTC
- CYP2D6 (cytochrome P450 family 2 subfamily D member 6 (gene/pseudogene)): DTC
- CYP3A4 (cytochrome P450 family 3 subfamily A member 4): DTC
- GREM2 (gremlin 2, DAN family BMP antagonist): PharmGKB
- MYT1L (myelin transcription factor 1 like): PharmGKB
- NOTCH4 (notch receptor 4): PharmGKB
- NTNG1 (netrin G1): PharmGKB
- PKD2 (polycystin 2, transient receptor potential cation channel): PharmGKB
- POU5F1 (POU class 5 homeobox 1): PharmGKB
- PSORS1C2 (psoriasis susceptibility 1 candidate 2): PharmGKB
- PSORS1C3 (psoriasis susceptibility 1 candidate 3): PharmGKB
- TBL1XR1 (TBL1X/Y related 1): PharmGKB
- TRIB2 (tribbles pseudokinase 2): PharmGKB
- TSHZ2 (teashirt zinc finger homeobox 2): PharmGKB
- UGT1A1 (UDP glucuronosyltransferase family 1 member A1): PharmGKB
- UGT1A10 (UDP glucuronosyltransferase family 1 member A10): PharmGKB
- UGT1A3 (UDP glucuronosyltransferase family 1 member A3): PharmGKB
- UGT1A4 (UDP glucuronosyltransferase family 1 member A4): PharmGKB
- UGT1A5 (UDP glucuronosyltransferase family 1 member A5): PharmGKB
- UGT1A6 (UDP glucuronosyltransferase family 1 member A6): PharmGKB
- UGT1A7 (UDP glucuronosyltransferase family 1 member A7): PharmGKB
- UGT1A8 (UDP glucuronosyltransferase family 1 member A8): PharmGKB
- UGT1A9 (UDP glucuronosyltransferase family 1 member A9): PharmGKB
- XDH (xanthine dehydrogenase): inhibitor; ChEMBL, GuideToPharmacology, PharmGKB, TEND, TTD, TdgClinicalTrial

Compound: ALLOPURINOL
